Set: regulation of ATPase activity (GO:0043462)
Species: Drosophila melanogaster
Database: FlyEnrichr library GO Biological Process GeneRIF
Set type: genes linked to the term through PubMed papers that mention both

Genes (19):
- Pvr (PDGF- and VEGF-receptor related)
- hpo (hippo)
- ncd (non-claret disjunctional)
- DCTN2-p50 (Dynactin 2, p50 subunit)
- nej (nejire)
- mts (microtubule star)
- Mgtor (Megator)
- pont (pontin)
- rept (reptin)
- ck (crinkled)
- Iswi (Imitation SWI)
- sqh (spaghetti squash)
- ctp (cut up)
- Chd1 (Chromodomain-helicase-DNA-binding protein 1)
- Pkn (Protein kinase N)
- wac (wee Augmin)
- Rok (Rho kinase)
- Fancm (Fanconi anemia group M helicase)
- Etl1 (Etl1)
